# response to manganese ion

Organism: Macaca mulatta
Source: Gene Ontology annotations
Aspect: biological process
Evidence codes: IEA electronic annotation

Any process that results in a change in state or activity of a cell or an organism (in terms of movement, secretion, enzyme production, gene expression, etc.) as a result of a manganese ion stimulus.

Genes annotated directly (1):
- ADAM9 (ADAM metallopeptidase domain 9): involved in, IEA

Further genes annotated to more specific terms (2):
ATP13A2 LRRK2

Identifier: GO:0010042
Synonyms: response to manganese
Parent terms: is a response to metal ion
Child terms with annotated genes: cellular response to manganese ion (2)
